Organism: Gallus gallus
Source: Gene Ontology annotations
Aspect: biological process
Evidence codes: IEA electronic annotation

Genes annotated directly (1):
- FGF10 (fibroblast growth factor 10): involved in, IEA

GO term: urothelial cell proliferation
The multiplication or reproduction of urothelial cells, resulting in the expansion of a cell population. Urothelial cells make up a layer of transitional epithelium in the wall of the bladder, ureter, and renal pelvis, external to the lamina propria.
Identifier: GO:0050674
Parent terms: is a epithelial cell proliferation
